Organism: Caenorhabditis elegans
Source: Gene Ontology annotations
Aspect: molecular function
Evidence codes: IDA direct assay

Genes annotated directly (1):
- dop-1 (Dopamine receptor 1): enables, IDA PMID:14739932

GO term: norepinephrine binding
Binding to norepinephrine, (3,4-dihydroxyphenyl-2-aminoethanol), a hormone secreted by the adrenal medulla and a neurotransmitter in the sympathetic peripheral nervous system and in some tracts of the CNS. It is also the biosynthetic precursor of epinephrine.
Identifier: GO:0051380
Synonyms: noradrenaline binding
Parent terms: is a cation binding; is a catecholamine binding
